# acetylesterase activity

Organism: Drosophila melanogaster
Source: Gene Ontology annotations
Aspect: molecular function
Evidence codes: IBA biological aspect of ancestor; IDA direct assay; IEA electronic annotation

Catalysis of the reaction: an acetic ester + H2O = an alcohol + acetate.

Genes annotated directly (3):
- Est-6 (Esterase 6): enables, IDA PMID:17789533
- Hydr1 (alpha/beta hydrolase 1): enables, IEA; IBA
- Hydr2 (alpha/beta hydrolase2): enables, IEA; IBA

Identifier: GO:0008126
Parent terms: is a short-chain carboxylesterase activity
